Organism: Mus musculus
Source: miEAA, miRTarBase mature

microRNAs (13):
- mmu-miR-1187
- mmu-miR-1198-5p
- mmu-miR-142a-3p
- mmu-miR-19b-3p
- mmu-miR-346-5p
- mmu-miR-466a-5p
- mmu-miR-466d-5p
- mmu-miR-466e-5p
- mmu-miR-466i-5p
- mmu-miR-466k
- mmu-miR-466l-5p
- mmu-miR-466p-5p
- mmu-miR-511-3p

microRNA set: Smarca2
